Organism: Homo sapiens
Source: Probes & Drugs

Targets (4):
- MAPK1 (mitogen-activated protein kinase 1): biochemical pActivity 7.89
- GSK3B (glycogen synthase kinase 3 beta): biochemical pActivity 6.18
- AURKA (aurora kinase A): biochemical pActivity 6.55
- CDK2 (cyclin dependent kinase 2): biochemical pActivity 6.6

Compound: PD083747
